Organism: Homo sapiens
Source: Harmonizome
Protein domains predicted for gene products based on sequence similarity to known domain signatures

FBXO3, TPGS2 (SMI1/KNR4 like domain)
TOP2A, TOP2B (DNA topoisomerase, type IIA, central domain)
ASH1L, NSD1, SETD2, NSD2, NSD3 (AWS domain)
PAX3, PAX7 (Paired box protein 7)
HAT1 (Histone acetyl transferase HAT1 N-terminal)
BLVRA, DHDH, GFOD1, GFOD2 (Oxidoreductase, N-terminal)
COA1 (Cytochrome oxidase assembly protein 1)
CIITA (MHC class II transactivator)
VIPR1 (GPCR, family 2, vasoactive intestinal peptide receptor 1)
AK2, AK3, LOC100507855 (Adenylate kinase subfamily)
UBA1, UBA6, UBA7 (Ubiquitin-activating enzyme e1, C-terminal)
NMT1, NMT2 (Myristoyl-CoA:protein N-myristoyltransferase, conserved site)
DIMT1, METTL25B, TFB1M (Ribosomal RNA adenine methylase transferase, conserved site)
ZC3HC1 (Zinc finger, C3HC-like)
BLOC1S2 (Biogenesis of lysosome-related organelles complex-1, subunit 2)
RPL18A (60S ribosomal protein L18a/ L20, eukaryotes)
MTRF1, MTRF1L (Peptide chain release factor)
PKLR, PKM (Pyruvate kinase, C-terminal)
NETO1 (Neuropilin and tolloid-like protein 1)
ATP6V0D1, ATP6V0D2 (ATPase, V0 complex, c/d subunit)
SKOR1 (Ski family transcriptional corepressor 1)
PSTK (L-seryl-tRNA(Sec)kinase, eukaryote)
GUSB, MANBA (Glycoside hydrolase, family 2, TIM barrel)
BCKDK, PDK1, PDK2, PDK3, PDK4 (Signal transduction histidine kinase, core)
RPL30 (Ribosomal protein L30e, conserved site)
MAPK4, MAPK6 (Mitogen-activated protein (MAP) kinase, ERK3/4)
CALCR (GPCR, family 2, calcitonin receptor)
ZSWIM3 (Zinc finger, PMZ-type)
SRP68 (Signal recognition particle subunit SRP68)
PRKCSH (Glucosidase II beta subunit, N-terminal)

Collection: InterPro Predicted Protein Domain Annotations
